Organism: Rattus norvegicus
Source: Gene Ontology annotations
Aspect: molecular function
Evidence codes: IEA electronic annotation; ISO sequence orthology; ISS sequence or structural similarity

Genes annotated directly (1):
- Etf1: enables, ISS; IEA; ISO

Further genes annotated to more specific terms (6):
Gspt1 Gspt2 Mtrfr Mtrf1 Mtrf1l Mrpl58

GO term: translation termination factor activity
Functions in the termination of translation.
Identifier: GO:0008079
Parent terms: is a translation factor activity
Child terms with annotated genes: translation release factor activity (7)
